Organism: Homo sapiens
Source: ChEA3 tissue library, lymphatic
Content: genes co-expressed with the factor in samples of this tissue

Co-expressed genes (299):
SOX14, CST6, FAHD2P1, AL022344.2, CRH, PLA2G2F, SLC39A2, GPR15LG, CTD-2269E23.3, PSORS1C2, RP11-42L13.3, CTC-339O9.2, GUCA2A, AP000705.6, PRLR, RP11-601H16.1, KRT20, FREM2, RP3-377O6.2, CYCSP6, HAVCR1, C7orf33, RP11-138C24.2, DHRS2, S100G,
CHIAP3, ACE2, RP11-643A5.1, FZD5, RP11-84C10.1, TRIM33, HOXA13, PTPRR, MAGEA5P, PCDH10, AC008132.14, HYAL6P, TDRD1, RP11-557C9.1, MBNL3, SACK1B, UPK1B, SCNN1G, ADGRF4, NIPA2P2, ZNF486, RP11-42L13.2, MYCL, RP4-591B8.3, CYP4Z2P,
RP11-100E13.3, AC091492.2, ELF5, RP11-536C10.26, CYP2J2, ZNF619P1, RP11-30B1.1, ATG3P1, RPL7L1P2, TOX3, AMOT, ASIC5, NET1, SP6, FERMT1, BMP3, RP11-959I15.1, IGFBP3, RP11-472F14.4, CHCHD3P2, DLGAP1, NEBL, CTC-559E9.13, PADI3, RP11-143H17.1,
HMGCS2, SLC7A15P, NFYAP1, PSCA, RP11-56H7.2, VGLL1, FAM8A4P, VSIG2, NF1P11, ANGPT4, RP11-184J23.2, GRHL1, DENND4C, MED15P1, CERS3, CTD-2299E8.1, CTD-2138O14.1, ACOX1, GFPT1, CFAP47, CEACAMP5, PPARG, NOP56P2, CTD-2542C24.14, NF1P4,
ACER2, NBPF22P, PITX2, PTPRM, GRHL3, NIPAL1, PLEKHG6, TMEM229A, NPPB, CD24, RP13-157F18.2, FXYD3, UPK3A, ADAM10, SOWAHB, BNIP3P24, OR7E4P, MAGEA8, NECTIN4, ISM2, RP11-288C17.3, AMMECR1LP1, SKP2, TRHDE, RP5-1173P7.1,
FMO9P, SPINT1, CIMAP3, RP11-1217F2.22, NHERF4, MRPL57P1, MTND1P21, KCNK5, RP5-862P8.2, TMEM45B, RP11-98E6.1, MORF4L1P7, AC024067.1, SPAM1, PKHD1, FSCB, RP11-108N13.1, ATP12A, SLC30A2, SLC38A4, SEPTIN8, R3HDM2P1, SLC11A2, RPS20P23, CTD-2533G20.1,
RP11-288C17.1, DPRX, DSCR4, ARF1P3, POF1B, HSPD1P6, CDH1, C1QTNF3, HCAR1, IGSF3, LSP1P3, CTB-167G5.6, NPY4R2, PPM1H, GPR78, RALBP1, MAN1A2, MTCO1P5, FLRT3, MIA2, SUMO2P2, RPL7P29, RPL31P20, RP11-614F17.1, OLR1,
RP11-611O2.6, AC009310.1, OR7E62P, PKD1L1, HSD3B1, SLC52A3, EVPL, QSER1, TNNC1, EDA2R, PGBP, BNIP3P16, NDUFS5P4, CDCA4P4, DMKN, CSDE1, ELF3, AP001425.14, WBP1LP6, CCNYL2, ZNF91, SYT16, SYTL5, LRRC19, BSNDP1,
CPAMD8, ITGB6, MTND2P6, GATM, CT476828.20, HMGB1P16, PTPN21, DNMT3B, PPP1R3C, GABRE, AXDND1, MTCYBP29, PTPN20CP, SOWAHC, GUSBP12, MTND4P4, ZNF732, ERBB3, AC000041.8, TOMM34, MTCO3P35, AC005229.5, RP11-407N17.3, GLDC, KB-1073A2.1,
ATP7B, PRSS22, CD46, MAP7, RP11-399K21.5, PGCKA1, NDUFS5P1, BAMBI, GOLGA6L2, RP11-710E1.1, GAREM1, KRT24, USP17L9P, SMARCA1, AC027124.2, IL20RA, FAM3B, CHIA, GPLD1, RPL17P35, BICDL2, PM20D1, HSPE1P11, RP11-577N1.2, ST13P14,
DUX4L33, RP11-684B2.5, RPL37P21, KRTAP8-3P, PEX13, LRATD1, MTND4P1, MKRN5P, RPSAP60, ARID3A, CLDN4, RPL5P16, CD2AP, CDS1, MTND4P5, GPAM, FAT1, MDM2, PATJ, UQCRHP2, CTD-2046J7.1, RP11-777B9.5, MRGPRX1, CT476828.21, CT476828.5,
EVX1, RP11-1217F2.19, POU3F4, TFRC, AC104451.2, BRINP2, PLS1, VGLL3, ACSM3, FGFR3, ZNF682, RP5-965K10.3, RP11-56P9.10, ALOX15P2, F11R, RP11-499O7.4, CGN, TRIT1, OR2AO1P, SUSD1, RP11-384L8.2, UNC13C, FAM47DP, RP4-789D17.4

Transcription factor: NHLH2 (nescient helix-loop-helix 2)
